Organism: Homo sapiens
Source: Harmonizome dataset GeneRIF Biological Term Annotations
Set type: biological term
Association: gene-biological term associations from literature-supported statements describing functions of genes
Measurement: association by literature curation

Genes (20):
- ADRA2A (adrenoceptor alpha 2A)
- CCR5 (C-C motif chemokine receptor 5)
- FMR1 (fragile X messenger ribonucleoprotein 1)
- IL13 (interleukin 13)
- MAP2K7 (mitogen-activated protein kinase kinase 7)
- MAPK8 (mitogen-activated protein kinase 8)
- OPRM1 (opioid receptor mu 1)
- PARP1 (poly(ADP-ribose) polymerase 1)
- PENK (proenkephalin)
- POMC (proopiomelanocortin)
- PRKCG (protein kinase C gamma)
- PRKCZ (protein kinase C zeta)
- RAB11A (RAB11A, member RAS oncogene family)
- RAB4A (RAB4A, member RAS oncogene family)
- RACK1 (receptor for activated C kinase 1)
- REST (RE1 silencing transcription factor)
- RGS7 (regulator of G protein signaling 7)
- RGS9 (regulator of G protein signaling 9)
- SP1 (Sp1 transcription factor)
- YY1 (YY1 transcription factor)

Gene set: mor
